Organism: Homo sapiens
Source: Probes & Drugs

Targets (7):
- ALDH1A1 (aldehyde dehydrogenase 1 family member A1): biochemical pActivity 4.6
- AMPC: biochemical pActivity 6.2
- NPC1 (NPC intracellular cholesterol transporter 1): biochemical pActivity 5.55
- RAB9A (RAB9A, member RAS oncogene family): biochemical pActivity 5.45
- SMN1 (survival of motor neuron 1, telomeric): biochemical pActivity 4.65
- TGR: biochemical pActivity 4.3
- TSHR (thyroid stimulating hormone receptor): biochemical pActivity 4.8

Compound: PD218880
